Friend murine leukemia virus (ISOLATE PVC-211): curated Gene Ontology annotations
Source: UniProt-GOA
Evidence codes: ISS sequence or structural similarity

host cell cytoplasm (cellular component, GO:0030430)
- gag (Gag polyprotein): located in, ISS
- pol (Gag-Pol polyprotein): located in, ISS

host cell late endosome membrane (cellular component, GO:0044185)
- pol: located in, ISS

host cell plasma membrane (cellular component, GO:0020002)
- gag: located in, ISS
- P0DOH6 (Glyco-Gag protein): located in, ISS
- pol: located in, ISS
